# congenital muscular dystrophy-dystroglycanopathy type A7

Organism: Rattus norvegicus
Source: Alliance of Genome Resources disease annotations
Evidence codes: IEA electronic annotation

A congenital muscular dystrophy-dystroglycanopathy type A that has material basis in homozygous or compound heterozygous mutation in ISPD on 7p21.2-p21.1.

Associated genes (1):
- Crppa (CDP-L-ribitol pyrophosphorylase A): implicated via orthology, IEA based on CRPPA (Hsa)

Identifier: DOID:0111234
Synonyms: congenital muscular dystrophy-dystroglycanopathy A7; congenital muscular dystrophy-dystroglycanopathy with brain and eye anomalies, type A7; MDDGA7; muscular dystrophy-dystroglycanopathy (congenital with brain and eye anomalies), type A, 7; Walker-Warburg syndrome or muscle-eye-brain disease, ISPD-related
Parent terms: is a congenital muscular dystrophy-dystroglycanopathy type A
